Organism: Drosophila melanogaster
Source: FlyEnrichr library GO Biological Process GeneRIF Predicted zscore
Set type: genes predicted for the term from their co-expression with genes already linked to it

Genes (60):
- fra (frazzled)
- noc (no ocelli)
- Lam (Lamin)
- pon (partner of numb)
- sd (scalloped)
- DCP2 (Decapping protein 2)
- knk (knickkopf)
- shg (shotgun)
- Wnt5 (Wnt oncogene analog 5)
- uif (uninflatable)
- fz2 (frizzled 2)
- trn (tartan)
- Nrg (Neuroglian)
- ft (fat)
- Inx3 (Innexin 3)
- ec (echinus)
- N (Notch)
- Inx2 (Innexin 2)
- hh (hedgehog)
- T48 (Transcript 48)
- dlp (dally-like)
- klu (klumpfuss)
- ds (dachsous)
- InR (Insulin-like receptor)
- hid (head involution defective)
- Dlish (Dachs ligand with SH3s)
- wg (wingless)
- bowl (brother of odd with entrails limited)
- ed (echinoid)
- sano (serrano)
- Cad96Ca (Cadherin 96Ca)
- hbs (hibris)
- tara (taranis)
- fj (four-jointed)
- Gli (Gliotactin)
- ogre (optic ganglion reduced)
- vn (vein)
- Nrx-IV (Neurexin IV)
- en (engrailed)
- sinu (sinuous)
- how (held out wings)
- numb (numb)
- Fas3 (Fasciclin 3)
- tkv (thickveins)
- Cad99C (Cadherin 99C)
- fz (frizzled)
- drl (derailed)
- Psi (P-element somatic inhibitor)
- CtBP (C-terminal Binding Protein)
- mid (midline)
- fw (furrowed)
- Tollo (tollo)
- CBP (sarcoplasmic calcium-binding protein)
- Magi (magi)
- kkv (krotzkopf verkehrt)
- mirr (mirror)
- pk (prickle)
- ihog (interference hedgehog)
- gukh (GUK-holder)
- Delta (delta)

Gene list: branching morphogenesis of an epithelial tube (GO:0048754)
